Organism: Homo sapiens
Source: Probes & Drugs

Targets (4):
- ELANE (elastase, neutrophil expressed): biochemical pActivity 7.47
- PLAU (plasminogen activator, urokinase): biochemical pActivity 4.74
- CTRC (chymotrypsin C): biochemical pActivity 5.57
- F2 (coagulation factor II, thrombin): biochemical pActivity 4.92

Compound: PD178074
